# positive regulation of immune response

Organism: Gallus gallus
Source: Gene Ontology annotations
Aspect: biological process
Further genes annotated only to more specific terms: 344
Evidence codes: IBA biological aspect of ancestor; IEA electronic annotation; ISS sequence or structural similarity

Any process that activates or increases the frequency, rate or extent of the immune response, the immunological reaction of an organism to an immunogenic stimulus.

Genes annotated directly (3):
- TGFB2 (transforming growth factor beta 2): involved in, ISS
- IFNL3A (interferon lambda 3): involved in, IEA
- FADD (Fas associated via death domain): involved in, IEA

Genes annotated directly: involved in, IBA (13):
B2M, MHCY2B7, P23068, RSAD2, MHCY2B1, BLB2, A0A8V0X9R3, DMA, DMB1, IL15, MHCY2B2, DMB2, BLB1

Identifier: GO:0050778
Synonyms: up regulation of immune response; up-regulation of immune response; upregulation of immune response
Parent terms: is a positive regulation of immune system process; is a positive regulation of response to stimulus; is a regulation of immune response
Regulates: positively regulates immune response
Child terms with annotated genes: activation of immune response (231); positive regulation of adaptive immune response (47); positive regulation of type 2 immune response (6); positive regulation of immune response to tumor cell (8); positive regulation of inflammatory response to antigenic stimulus (3); positive regulation of humoral immune response (2); positive regulation of neutrophil degranulation (1); positive regulation of memory T cell differentiation (1); positive regulation of innate immune response (137); positive regulation of T-helper cell differentiation (8); positive regulation of antigen receptor-mediated signaling pathway (12); positive regulation of Fc receptor mediated stimulatory signaling pathway (3); positive regulation of T cell activation via T cell receptor contact with antigen bound to MHC molecule on antigen presenting cell (1)
